Organism: Mus musculus
Source: Mouse Genome Informatics, Mammalian Phenotype annotations of single-gene genotypes

Genes whose perturbation gives this phenotype (15):
- Grid2 (glutamate receptor, ionotropic, delta 2): Grid2<ho-15J>/Grid2<ho-15J>
- nmf356: nmf356/nmf356
- Cacnb4 (calcium channel, voltage-dependent, beta 4 subunit): Cacnb4<lh-3J>/Cacnb4<lh-3J>
- Vangl2 (VANGL planar cell polarity 2): Vangl2<Lp>/Vangl2<+> PMID:923728; Vangl2<Lp>/Vangl2<+> PMID:5955164
- Lrp6 (low density lipoprotein receptor-related protein 6): Lrp6<Cd>/Lrp6<Cd>
- Neurod1 (neurogenic differentiation 1): Neurod1<tm1Mjts>/Neurod1<tm1Mjts> PMID:10639171
- Otc (ornithine transcarbamylase): Otc<spf>/Y PMID:1531355
- nur22: nur22/nur22 PMID:12955145
- Psap (prosaposin): Psap<tm1Suz>/Psap<tm1Suz> PMID:8776585
- Pex2 (peroxisomal biogenesis factor 2): Pex2<tm1Plf>/Pex2<tm1Plf> PMID:9382874
- anx (anorexia): anx/anx PMID:6595305
- Xic (X chromosome inactivation center): cg/cg
- Rgsc1152: Rgsc1152/Rgsc1152<+>
- Myo7a (myosin VIIA): Myo7a<sh1-13J>/Myo7a<sh1-13J>
- Ugt8a (UDP galactosyltransferase 8A): Ugt8a<tm1Pop>/Ugt8a<tm1Pop> PMID:8706126

Further genes annotated to more specific terms (167):
Ankfn1, Ap1g1, Ap3d1, Atf2, Atg4b, Atp2b1, Atp2b2, Atp6v0a4, Atp6v1b1, baln, baln2, baln3, Bbn, Bdnf, Bhv32, Bloc1s4, Bloc1s5, Bloc1s6, Cachd1, Cacng2, Cars2, Cdh23, Celsr1, Chd7, Cimap1d,
cir, Clic5, Clrn1, Cm, co, cod, Col2a1, cosa, Crsl, Cyba, Dclk1, Dfb, Dnajb9, Drd3, Dst, Efnb2, Elmod1, Ephb2, eqlb, Espn, Eya1, Fgf3, Fign, Fnos2, Foxi1,
Ftl1, Gena160, Gena342, Gena401, Gfi1, Grxcr1, Gy, hb, Hmx2, Jag1, Kcne1, Kcnq1, Lhfpl5, Lmx1a, Lrig3, Mafb, Maoa, Mcoln3, Mhdaabe025, Mhdaabe10, Mhdaabe18, Mhdaabe19, Mir96, mix, Mut1064,
Mut1083, Mut1264, Mut1454, Mut1556, Mut1602, Mut1679, Mut1681, Mut1696, Mut810, Mut955, Mut960, Myo15a, Myo6, nd, Ndufs4, Nisch, nmf347, nmf370, nmf445, Nox3, Noxo1, Nptn, nur21, nur25, nur26,
nur27, nur28, nur29, nur41, nur42, nur47, nur51, nur57, nur58, nur59, nur60, nur74, nv, Otog, Otop1, Otx1, Pcdh15, Pcdh20, Phex, Pjvk, Pou3f4, Pou4f3, Ppfia2, Rbpjl, Rgsc23,
Rky, S1pr2, Sacc, Scn1a, Scn8a, Sele, Selp, Serpinb12, Sipa1, Six1, skax1, Slc12a2, Slc25a13, Slc26a4, Sox2, Spta1, Sptbn4, Srrm4, sy, Tbob, Tbx1, Tbx10, thd, tictac, Tim,
Tm13, Tmc1, tmgc28, Tmie, Tomt, tth, Ttpa, Unc5c, us, Ush1c, Ush1g, Varc, Wfs1, Whl, Whrn, Wt, Zeb1

Phenotype: abnormal head movements
any anomaly in the motion of the portion of the body containing the brain and organs of sight, hearing, taste, and smell
Identifier: MP:0000436
Synonyms: abnormal head movement
Parent terms: is a abnormal stationary movement
Child terms with annotated genes: head bobbing (86); head shaking (31); head tilt (55); head tossing (58)
